skeleton phenotype
Mus musculus (genes given as human orthologs), Harmonizome dataset MPO Gene-Phenotype Associations

Link: http://www.informatics.jax.org/searches/Phat.cgi?id=MP:0005390
Set type: phenotype
Association: gene-phenotype associations from phenotyping studies of knockout mice
Measurement: association by various assays depending on phenotype

Genes (1353):
ABCB4, ABHD5, ABL1, ACAN, ACAP3, ACKR1, ACP2, ACP5, ACTA1, ACVR1, ACVR2A, ACVR2B, ADAM17, ADAM8, ADAMTS2, ADAMTS5, ADAMTS6, ADGRF5, ADGRG6, ADH5, ADIPOQ, ADRB2, AFF3, AGAP1, AGER,
AGL, AGPAT2, AGTR2, AHCYL1, AIF1, AKAP9, AKR1A1, ALDH1A2, ALDH1A3, ALDH2, ALG13, ALKBH1, ALOX5, ALOX5AP, ALPL, ALX1, ALX4, AMBN, AMELY, AMER1, AMPD3, ANK1, ANKH, ANKRD11, ANKRD13A,
ANO1, ANO6, ANP32B, ANTXR1, ANXA1, AP2B1, APAF1, APC, APH1A, APOBEC2, APOE, ARHGAP1, ARID4A, ARID5B, ARL4D, ARL6, ARL6IP5, ARPC2, ARSB, ASCC3, ASH1L, ASPA, ASXL1, ASXL2, ATF2,
ATF4, ATMIN, ATN1, ATP2A2, ATP6V0A4, ATP6V0D2, ATP7A, ATPAF2, ATR, ATXN1, ATXN1L, ATXN7, AXIN1, AXIN2, B9D1, BABAM2, BACH2, BAG3, BARX2, BAZ1B, BBS12, BBS5, BBX, BCL11B, BDKRB2,
BGLAP, BGN, BLZF1, BMAL1, BMP1, BMP3, BMP4, BMP5, BMP6, BMP7, BMPER, BMPR1B, BMPR2, BMX, BNC2, BPNT2, BRAF, BRCA2, BRD4, BRDT, BRPF1, BTD, BTG2, BTG3, BTRC,
BUB1B, C10orf120, C1QTNF3, C1RL, C3, C3AR1, C5AR1, CACNA1H, CACNA1S, CACNA2D2, CACNB1, CADM1, CALCB, CALCR, CAMK4, CAND2, CARTPT, CASK, CASP3, CASR, CAV1, CBFB, CBX2, CBX5, CBX6,
CCDC39, CCL13, CCN2, CCN3, CCND1, CCNE1, CCR10, CCR2, CD14, CD1D, CD200, CD274, CD36, CD40, CD40LG, CD44, CD47, CD68, CD69, CDC14B, CDC25A, CDK5RAP2, CDKN1A, CDKN1C, CDO1,
CDON, CDX1, CDX2, CDX4, CEBPB, CEBPE, CELSR1, CEP290, CFB, CFP, CHAD, CHAT, CHD2, CHD7, CHKB, CHPF, CHRD, CHRNA1, CHST11, CHST14, CHSY1, CHUK, CISD2, CIT, CITED2,
CLCN1, CLCN3, CLCN5, CLCN7, CLDN18, CLEC2D, CLEC3B, CLEC5A, CLIP2, CLP1, CLSTN3, CLU, CNBP, CNMD, CNN1, CNOT3, CNP, CNR1, CNTNAP1, COA5, COL10A1, COL11A1, COL11A2, COL12A1, COL14A1,
COL18A1, COL1A1, COL1A2, COL27A1, COL2A1, COL5A2, COL6A3, COL7A1, COL9A1, COMMD3-BMI1, COMP, CPAP, CPLANE1, CREB3L1, CREB3L2, CREBBP, CRH, CRKL, CRTAP, CRY2, CSF1, CSF1R, CSGALNACT1, CSRNP1, CST5,
CTHRC1, CTLA4, CTNNB1, CTNNBIP1, CTNS, CTSK, CTSS, CTSV, CUL7, CUX1, CXCR2, CYB561, CYCS, CYP19A1, CYP24A1, CYP26A1, CYP26B1, CYP27B1, CYP51A1, CYTL1, DAAM2, DAB1, DACT1, DCHS1, DCN,
DCSTAMP, DCTN5, DDHD1, DDR1, DDR2, DEAF1, DEF6, DEGS1, DERL2, DHRS3, DIAPH1, DISP1, DKK1, DKK2, DLG1, DLK1, DLL1, DLL3, DLX1, DLX2, DLX5, DLX6, DMD, DMP1, DMRT2,
DMRT3, DMXL2, DNAAF3, DNAAF4, DNAH11, DNAH5, DNAI1, DNASE1L2, DNM3OS, DNMT3B, DOP1B, DPCD, DPH1, DPPA4, DRC1, DRD2, DSCAM, DSCC1, DSG1, DUOX2, DUSP1, DUSP2, DUSP3, DUSP4, DUSP6,
DVL2, DVL3, DYM, DYNC2H1, E2F4, E2F5, E2F6, EBF1, EBF2, ECE1, EDA, EDN1, EDNRA, EDNRB, EFEMP1, EFNA1, EFNB1, EGFR, EGR1, EGR2, EGR3, EHD1, EIF2AK3, EIF4E3, EIF4H,
ELK4, ELMOD1, EMX2, EN1, ENPP1, EPB41L5, EPCIP, EPG5, EPHA2, ERCC1, ERCC2, ERF, ERRFI1, ESCO1, ESR1, ESR2, ESRRA, EVC, EVC2, EVX2, EWSR1, EXOC3L2, EXT1, EXT2, EYA1,
EYA3, F2, F2RL1, FAM107B, FAM117B, FAM151B, FAM20B, FAM20C, FANCA, FARP2, FARSA, FAS, FASLG, FAT4, FBLIM1, FBLN1, FBN1, FBN2, FBXO11, FBXO45, FCGR1A, FCGR2A, FCGR2B, FCGR3A, FERMT3,
FFAR2, FGA, FGF10, FGF18, FGF2, FGF21, FGF23, FGF3, FGF9, FGFR1, FGFR2, FGFR3, FGFRL1, FH, FHL2, FIG4, FIGN, FIRRM, FKBP11, FKBP8, FKRP, FLNA, FLNB, FLT3, FLVCR1,
FMN1, FMOD, FNDC3B, FOS, FOSL2, FOXA2, FOXC1, FOXC2, FOXF2, FOXG1, FOXI1, FOXI3, FOXN1, FPR2, FRAS1, FREM1, FREM2, FRZB, FSHR, FST, FSTL1, FTO, FUOM, FUZ, FZD9,
G6PC1, GAA, GAB2, GABRA5, GABRB2, GABRB3, GAD1, GALC, GALNS, GALNT3, GAS1, GATA1, GATA3, GATA4, GATA5, GATM, GBX2, GC, GCM2, GDF11, GDF2, GDF5, GDF6, GFRA4, GGT1,
GHR, GHRHR, GJA1, GJB2, GLCE, GLG1, GLI2, GLI3, GLRB, GNA11, GNAI3, GNAS, GNPTAB, GPC3, GPER1, GPR55, GPR65, GPR68, GPR87, GPRC6A, GPSM3, GRB2, GREM1, GRHL2, GRHL3,
GRID1, GRIN2D, GRM1, GSC, GSK3A, GSK3B, GSN, GSTA4, GSX1, GTF2IRD1, GUSB, HAND2, HAPLN1, HAT1, HAX1, HBEGF, HCST, HDAC2, HDAC4, HDAC6, HDAC8, HECTD1, HECTD2, HELLS, HES7,
HHAT, HIC1, HIP1, HIVEP3, HMX1, HNF1A, HOXA1, HOXA10, HOXA11, HOXA13, HOXA2, HOXA3, HOXA4, HOXA5, HOXA6, HOXA9, HOXB13, HOXB2, HOXB3, HOXB4, HOXB5, HOXB6, HOXB7, HOXB8, HOXB9,
HOXC10, HOXC13, HOXC4, HOXC6, HOXC8, HOXC9, HOXD1, HOXD10, HOXD11, HOXD12, HOXD13, HOXD3, HOXD4, HOXD8, HOXD9, HP1BP3, HRAS, HS2ST1, HS6ST1, HSD17B7, HSPG2, HTR1B, HTRA1, HTT, HYAL1,
HYAL2, HYDIN, IAPP, IBSP, ID1, ID4, IDS, IDUA, IFNAR1, IFNB1, IFNG, IFNGR1, IFT172, IFT25, IFT27, IFT38, IFT57, IFT80, IFT88, IGF1, IGF1R, IGF2, IGF2BP1, IGF2R, IGFALS,
IGHM, IHH, IL10, IL12B, IL17RB, IL1B, IL1R1, IL1RN, IL20RA, IL27RA, IL4, IL6, IL6ST, INHA, INHBA, INPP4B, INPP5D, INPP5E, INS, INSL3, IRAK3, IREB2, IRF1, IRF6, IRF9,
IRS1, ISG15, ISL1, ITGA10, ITGA11, ITGA7, ITGB1, ITGB1BP1, ITGB2, ITGB3, ITPK1, JAG2, JAK1, JAM2, JAM3, JARID2, JDP2, JMJD1C, KAT14, KAT2A, KAT6A, KAT6B, KCNJ16, KCNJ2, KCNJ9,
KCTD10, KDM4B, KDM6A, KDM7A, KHDRBS1, KIAA1217, KIF14, KIF1B, KIF3A, KIF7, KIT, KITLG, KL, KLF10, KLF2, KLKB1, KMT2A, KMT5B, KSR1, KY, L1CAM, L3MBTL2, LAMA2, LAMA5, LAMC2,
LARGE1, LASP1, LBR, LEF1, LEP, LEPR, LFNG, LGALS3, LGALS9B, LGI4, LIF, LIFR, LIMD1, LIMK2, LIN28A, LLGL1, LMBR1, LMNA, LMNB1, LMO4, LMX1A, LMX1B, LNPK, LPAR4, LPIN1,
LRIG1, LRP2, LRP4, LRP5, LRP6, LRRK1, LTA, LTB4R, LTB4R2, LTBP1, LTBP3, LUM, MAFB, MAN2B1, MAP3K1, MAP3K4, MAPK6, MAPKAPK2, MAPKBP1, MARCHF9, MARCKS, MAST4, MATN1, MATN3, MBNL2,
MBOAT7, MBTD1, MC3R, MC4R, MCHR1, MCPH1, MDFI, MDGA2, MECOM, MECP2, MED31, MEF2C, MEFV, MEGF8, MEOX1, MEOX2, MEPE, MESP2, METTL24, MEX3C, MGAT2, MGP, MIA, MIA3, MIB2,
MIGA2, MINDY1, MIR140, MITF, MKS1, MKX, MLEC, MLLT3, MMP13, MMP14, MMP16, MMP2, MMP3, MMP9, MN1, MNT, MPIG6B, MPV17, MPZL3, MRAP2, MSGN1, MSI1, MSTN, MSX1, MSX2,
MTA1, MTA2, MTF2, MTHFR, MTM1, MTSS1, MUSK, MXRA7, MYCN, MYD88, MYF5, MYF6, MYH1, MYH10, MYMK, MYO10, MYO1C, MYO6, MYO7A, MYOG, MYSM1, MZF1, NABP2, NACA, NACAD,
NACC1, NAGLU, NAPA, NBEAL2, NBR1, NCDN, NCOA1, NCOR2, NDC1, NDP, NDRG2, NDST1, NDST2, NDUFS4, NEB, NEIL1, NEK1, NELL1, NEU1, NF2, NFE2, NFIC, NFIX, NFKB1, NFKB2,
NFKBIB, NFXL1, NHERF1, NIPBL, NKD1, NKX2-1, NKX3-2, NLK, NLRP3, NME5, NME7, NOD2, NOG, NOS1, NOS1AP, NOS2, NOS3, NOTCH1, NOTCH3, NOTO, NPHP3, NPPC, NPR2, NPR3, NPTN,
NPY2R, NPY4R, NR1H2, NR1H4, NR3C1, NR6A1, NRARP, NSD2, NSDHL, NSUN2, NXN, OAS1, OCLN, OFD1, OPA3, OSCAR, OSR2, OSTM1, OTOS, OTULIN, OTX1, OTX2, P2RX7, P2RY13, PAK1IP1,
PAPPA, PAPPA2, PAPSS2, PARL, PARVB, PAX1, PAX3, PAX6, PAX7, PAX8, PAX9, PBX1, PBX3, PC, PCGF2, PCMT1, PCOLCE, PCSK5, PCSK6, PDCD1, PDGFC, PDGFRA, PDIA3, PDK4, PDPK1,
PDS5A, PDS5B, PDYN, PECAM1, PEDS1, PER1, PER2, PEX11B, PEX2, PEX3, PEX7, PFAS, PGAP1, PGLYRP1, PGLYRP2, PGR, PHC1, PHC2, PHEX, PHF14, PHF20, PHOSPHO1, PI16, PIAS2, PIGA,
PIK3CD, PIK3CG, PIP4K2B, PITX1, PITX2, PITX3, PKD1, PKDCC, PLA2G6, PLAGL1, PLAT, PLAU, PLCB1, PLCG2, PLEKHO1, PLK2, PLP1, PLS3, PLXNA1, PLXND1, PNN, POFUT1, POLG, PORCN, POSTN,
POU3F3, POU3F4, PPARG, PPIB, PPP5C, PPT1, PRDM16, PRDM4, PRDM5, PRG4, PRICKLE1, PRKACA, PRKAR1A, PRKCD, PRKD3, PRKG2, PRKN, PRKRA, PRLR, PRMT3, PRPSAP2, PRRX1, PRSS50, PSAP, PSEN1,
PSIP1, PSTPIP2, PTCH1, PTGER2, PTGER4, PTGS1, PTGS2, PTH, PTH1R, PTHLH, PTK7, PTPN11, PTPN2, PTPN3, PTPN6, PTPN9, PTPRC, PTPRE, PYGO2, PYY, PZP, QRFPR, RAB23, RAF1, RAG1,
RAI1, RARA, RARB, RARG, RASGRP4, RASSF2, RB1, RBL1, RC3H1, RCAN2, RDH10, RECK, RECQL4, REL, RELA, RETREG3, RFNG, RGMA, RGN, RGS10, RHBDF2, RHOBTB3, RIC1, RING1, RIPPLY1,
RIPPLY2, RLBP1, RLN1, RNASE10, RND3, RNF169, RNF2, RNF7, ROBO1, ROR2, RPGRIP1L, RPL24, RPL29, RPL38, RPS6KA3, RPS7, RRM2B, RSPO2, RTF1, RUNX2, RUNX3, RXFP2, RXRA, RYK, RYR1,
SACK1G, SAFB, SALL1, SALL3, SALL4, SAMD4A, SATB2, SBNO2, SC5D, SCHIP1, SCMH1, SCN3B, SCN8A, SCNN1B, SCUBE1, SCX, SCYL1, SEC23A, SECISBP2, SELENON, SELP, SEMA3A, SERINC3, SERP1, SETD1A,
SETD5, SETDB1, SETMAR, SF3B1, SF3B2, SFN, SFRP1, SFRP2, SGPL1, SGSH, SH3BP2, SH3GL2, SH3PXD2B, SHARPIN, SHH, SHOX2, SHROOM3, SIAH2, SIGLEC15, SIK3, SIM2, SIN3B, SIRT1, SIRT6, SIRT7,
SIX1, SIX3, SKI, SLC12A1, SLC12A2, SLC12A6, SLC13A1, SLC18A3, SLC20A1, SLC20A2, SLC25A21, SLC25A30, SLC26A2, SLC26A4, SLC27A4, SLC30A5, SLC34A1, SLC35D1, SLC37A4, SLC38A10, SLC39A13, SLC39A14, SLC39A4, SLC3A1, SLC40A1,
SLC44A5, SLC4A11, SLC4A2, SLC4A4, SLC4A7, SLC5A1, SLC5A2, SLC6A3, SLC7A7, SLIT3, SLX4, SMAD2, SMAD3, SMAD5, SMARCA4, SMARCAD1, SMARCAL1, SMC3, SMG1, SMN1, SMOC1, SMPD3, SMS, SMURF1, SMURF2,
SNAP25, SNAP47, SNAPC4, SOCS2, SOCS3, SOCS7, SOD3, SOS1, SOST, SOSTDC1, SOX11, SOX13, SOX2, SOX5, SOX6, SOX8, SOX9, SP3, SP7, SP8, SPARC, SPART, SPEF2, SPG7, SPI1,
SPNS2, SPP1, SPRED2, SPRY4, SPTA1, SPTBN1, SQSTM1, SRA1, SRC, SSBP2, SSBP3, STAG1, STARD10, STARD5, STAT1, STIM1, STK36, SUCO, SUFU, SULF1, SULF2, SUMF1, SUPV3L1, SUZ12, SYK,
SYNE1, SYTL1, SYVN1, TAB1, TACC3, TACR1, TAPT1, TASP1, TBC1D2B, TBX1, TBX15, TBX18, TBX22, TBX3, TBX4, TBX5, TBX6, TBXT, TCF15, TCF4, TCF7, TCIRG1, TCOF1, TENM4, TERC,
TERT, TFAP2A, TFPI, TGFB1, TGFB2, TGFBR1, TGFBR2, TGFBR3, TGIF1, THBS1, THBS2, THBS3, THRA, THRB, TIA1, TIMM23, TIPARP, TLR2, TLR4, TM7SF2, TM9SF4, TMEM107, TMEM119, TMEM132A, TMEM64,
TMEM67, TNF, TNFAIP1, TNFAIP3, TNFRSF11A, TNFRSF11B, TNFRSF1A, TNFSF10, TNFSF11, TNFSF13, TNFSF15, TNIK, TNMD, TNNT3, TNS3, TOB1, TOB2, TOM1L2, TOP2B, TP53, TP53BP2, TP63, TP73, TPO, TPSAB1,
TRAF4, TRAF6, TRAFD1, TRAM2, TRIM45, TRIP11, TRPC3, TRPM6, TRPS1, TRPV5, TSHZ1, TTC21B, TTLL4, TTN, TULP3, TWIST1, TWIST2, TWSG1, TYK2, TYROBP, TYRP1, UBA2, UBE3B, UCHL1, UHRF1,
UMOD, UNC13D, UNC93B1, UNCX, UROS, USH1C, USP1, USP14, USP38, UTF1, VANGL2, VCP, VDR, VEGFA, VKORC1, WAS, WDR1, WDR19, WDR35, WDR37, WDR48, WFIKKN1, WNT1, WNT16, WNT3A,
WNT5A, WNT7A, WNT9A, WWOX, WWP1, WWTR1, XBP1, XIAP, XPNPEP1, XYLB, XYLT1, YBX1, YIPF1, ZAP70, ZBTB16, ZC3HC1, ZCCHC14, ZDHHC13, ZEB1, ZFAND5, ZFP36, ZIC1, ZIC2, ZIC3, ZIC5,
ZMPSTE24, ZNF202, ZNF521
